Organism: Homo sapiens
Source: ChEA3 tissue library, brain
Content: genes co-expressed with the factor in samples of this tissue

Co-expressed genes (300):
HEXIM2, SAR1AP3, ALOXE3, B3GALT4, PRR22, BICRA, GTF2E2, RADIL, RP11-609L23.2, HSP90B3P, RP11-366M4.1, FRMPD1, ARPC4-TTLL3, LRRC74BNL, RTN4RL2, TFAP2A, PTCHD4, ZFYVE27, CMC4, ROBO3, ADGRG1, PHC1P1, CNGA3, PIWIL1, DUSP19,
HOXA6, UNCX, PNPLA3, CTD-2528L19.3, MYO16, STC2, ZNF516, CCAR2, STK38, DCC, RP11-7D5.2, REXO1L10P, BSNDP1, HNRNPA3P4, DGAT2L7P, EBF3, TAAR6, CEACAM7, ZNF408, RP11-542E6.3, TCF3P1, DAB1, USP12PX, RP11-163O19.1, PTP4A2P1,
SNAI1, ZBTB45, TSC2, RP11-421N8.1, IGLVI-70, RP11-598D12.1, C2orf69P4, OLFML1, BMP6P1, IL36A, RPS27A, GRP, RP5-1106H14.1, SIAH1, INTS12, DYNC1LI1, CIB1, CHD4, LINGO1, RPL21P123, TUBB2B, RPSAP11, NPRL3, AC004813.1, EPB41,
RP1-305B16.3, PHLDA2, SCRT1, ST3GAL5, DLK2, TUNAR, RWDD2A, PCDHB4, RP11-330L19.1, FTH1P10, SLC17A6, RPL23AP57, ZBED3, HOXA5, RP11-549L6.2, FTSJ1, GNAZ, IER3, RP11-92K2.2, PSG9, FHIT, ZBTB6, ITGB1P1, CTD-3006G17.2, THAP5P1,
AC092638.1, EEF1A1P39, IER5L, OR9R1P, HNRNPA3P1, YBX2, CCDC107, CNOT8, CTD-2086L14.1, BAZ2A, RP11-641D5.1, PRPSAP2, SPRR1A, RP11-345J4.3, DYNC1I2, USF2, TRAPPC3, CAPN12, SLC30A5, RP3-340H11.2, BMP5, RP11-401E9.3, ZSCAN4, BCRP3, KCNK16,
MAP1LC3B, ATF4, KLHL35, CCDC30, FEV, RGMB, REXO1L2P, ABTB2, TSR3, NSDHL, INKA2, FJX1, FRS3, ZNF839, PKN2, RP11-291L22.9, REM2, RP11-531F16.3, SH2D3C, OTULINL, SCN11A, TRIOBP, SMPD4, JRKL, RPL29P25,
ARHGAP35, C12orf75, RP3-477O4.5, MYOCD, ZNF513, HOXB8, MYPOP, PCSK2, TEX22, UBE2I, CBX4, FERRY3, TP53TG3B, ZFHX2, RALA, HNRNPA3P6, NKX1-1, ANKFY1, NTN1, BRAT1, KLF1, SLC16A3, CYTH2, RP11-449H3.3, SLIT1,
ANO8, GPATCH3, SGCB, SAFB, DISP3, CCDC92, ECHDC3, ID4, CERK, PLPPR3, ANKRD9, GARS1, RAET1E, OR5AK2, EBF1, RPS28, EME2, CRMP1, SLC37A1, DPH7, RP11-22B23.1, OCA2, PPP2R2D, ACTRT3, NLRP8,
GPC2, RP11-398J16.1, INSM1, STK40, NCF1, MFF, FAM241B, CDSN, CTNND1, VARS2, ESRRA, GDAP1L1, PAK2, CCDC117, NUB1, LZTS1, NADSYN1, HIC2, PRKAG2, ZSWIM4, UCN3, PMF1-BGLAP, OPRL1, EVPLL, CDKN1C,
ANKRD13D, CYP2U1, NECTIN1, IFRD1, CPA4, MIER2, KDM6B, OR52T1P, DCAF7, TMEM185A, PPP1R15A, EEF1A1P15, MTCYBP1, KDM1B, SURF4, SUCLG2P4, ZNF697, FRMD4A, LINC00674, POU4F3, HEBP2, MS4A8, CYB5R3, FAM222B, EIF2S2,
AVP, ATP8B2, YBX1, ABHD15, MIIP, INA, BCKDK, TTLL6, RP11-460N20.3, CORIN, SH3KBP1, KIAA2013, TUBB3, RP13-488H8.1, RPL17P20, FZR1, LAMP1, SLC52A2, BASP1, MAPRE1P1, B4GALT5, NTAQ1, NOP53, FSCN3, BAG6,
TRIB3, CNTN2, SRXN1, MKNK2, ZBED4, GOPC, SQSTM1P1, H3-3A, SEMA6C, JUN, POU2F1, SLC25A42, PTMS, NNAT, CD55, C5orf46, CCNI, TARS1, PLA2G2C, ARMC5, PRADC1, BMP7, PABPC1, MIDN, CNIH2

Transcription factor: HMX2 (H6 family homeobox 2)
